PF-06745268
Homo sapiens, Probes & Drugs

Targets (12):
- NCSTN (nicastrin): cellular pActivity 8.31
- CYP3A4 (cytochrome P450 family 3 subfamily A member 4): biochemical pActivity 4.79
- PSEN2 (presenilin 2): cellular pActivity 8.31
- CYP2C19 (cytochrome P450 family 2 subfamily C member 19): biochemical pActivity 4.77
- PSEN1 (presenilin 1): cellular pActivity 8.31
- CYP2C9 (cytochrome P450 family 2 subfamily C member 9): biochemical pActivity 4.64
- APH1A (aph-1A gamma-secretase subunit): cellular pActivity 8.31
- PSENEN (presenilin enhancer, gamma-secretase subunit): cellular pActivity 8.31
- CYP2C8 (cytochrome P450 family 2 subfamily C member 8): biochemical pActivity 5.14
- KCNH2 (potassium voltage-gated channel subfamily H member 2): cellular pActivity 4.81
- APH1B (aph-1B gamma-secretase subunit): cellular pActivity 8.31
- CYP2D6 (cytochrome P450 family 2 subfamily D member 6 (gene/pseudogene)): biochemical pActivity 4.85
